# integral component of plasma membrane (GO:0005887)

Organism: Caenorhabditis elegans
Source: WormEnrichr library GO Cellular Component AutoRIF
Set type: genes linked to the term through PubMed papers that mention both

Genes (19):
- sad-1 (Serine/threonine kinase SAD-1)
- vab-9 (Transmembrane protein 47)
- K07C5.2 (NADP-dependent oxidoreductase domain-containing protein)
- anc-1 (Calponin-homology (CH) domain-containing protein;KASH domain-containing protein;Nuclear anchorage protein 1)
- unc-84 (Nuclear migration and anchoring protein unc-84)
- dlg-1 (Disks large homolog 1)
- nsy-4 (Clc-like protein)
- unc-18 (Acetylcholine regulator unc-18)
- sun-1 (Sun domain-containing protein 1)
- F46C5.9 (WD_REPEATS_REGION domain-containing protein)
- cav-1 (Caveolin;Caveolin-1)
- wve-1 (WH2 domain-containing protein;Wiskott-Aldrich syndrome protein family member)
- vha-3 (V-type proton ATPase 16 kDa proteolipid subunit 2/3)
- vha-4 (V-type proton ATPase 21 kDa proteolipid subunit c'')
- vha-1 (V-type proton ATPase 16 kDa proteolipid subunit c 1)
- nsy-1 (Mitogen-activated protein kinase kinase kinase nsy-1;mitogen-activated protein kinase kinase kinase)
- vha-11 (V-type proton ATPase subunit C)
- rme-1 (Dynamin-type G domain-containing protein)
- mel-28 (Protein mel-28)
